# Fetal Development-L2-Spleen-AFP ALB Positive Cells

Organism: Homo sapiens
Source: Enrichr library Azimuth 2023
Set type: marker genes of a cell type
Resource: https://azimuth.hubmapconsortium.org/

Genes (9):
AFP ALB CFHR1 FGG HBA1 HBA2 HBG2 RBP4 SERPINA7
